Organism: Caenorhabditis elegans
Source: WormEnrichr library GO Biological Process AutoRIF Predicted zscore
Set type: genes predicted for the term from their co-expression with genes already linked to it

Genes (200):
DH11.5, sol-1, ida-1, unc-77, unc-1, lev-10, shl-1, H10E21.5, cab-1, C34F6.10, unc-7, clh-2, F33G12.6, egl-2, hlh-30, T13H5.1, egl-19, lim-9, exp-2, aat-5, tyra-3, hda-4, mec-1, sma-9, sipa-1,
lin-59, trp-1, ncr-1, dmsr-8, scd-2, daf-5, F54G2.1, cpna-5, tag-180, twk-17, tmc-1, F21C10.3, tub-2, zfh-2, K09F5.6, pdfr-1, F28E10.1, pitp-1, T28D6.5, atln-2, unc-10, bam-2, pghm-1, fmil-1, kin-1,
M02E1.1, exc-7, K05F1.6, gpcp-1, syd-1, npr-28, tom-1, nhx-4, sem-4, unc-2, mpz-1, dmsr-1, kin-29, xbx-5, dyc-1, F26F12.3, frm-8, egl-10, ptp-1, F20D6.8, unc-73, nhr-88, bug-1, dlk-1, nep-26,
nca-2, ilcr-1, slo-2, F46G10.2, unc-80, unc-9, ptl-1, F57C7.4, klp-4, pde-3, trk-1, unc-43, nhr-19, snt-4, C26D10.6, rbc-1, cha-1, dop-2, ceh-18, vhp-1, gpa-7, unc-16, F32B5.7, qui-1, camt-1,
fbxa-24, unc-18, jnk-1, pac-1, pkc-1, jip-1, unc-49, amt-3, F07H5.4, F21D12.3, wdfy-3, grk-1, lin-14, unc-14, trp-2, pde-1, nfki-1, Y43F8C.3, frm-3, unc-103, mef-2, nlp-14, unc-13, gar-1, pll-1,
dop-5, unc-53, aex-3, nssp-70, egl-8, kcnl-1, hif-1, R02F11.2, mgl-3, unc-41, marc-5, gar-2, ncx-4, klu-1, abts-3, rbf-1, mfsd-6, pef-1, nrx-1, nhr-1, tps-1, ptp-3, ckr-2, sad-1, F10E7.9,
glr-5, tax-6, slo-1, unc-104, miz-1, twk-2, ist-1, lgc-39, kin-2, unc-36, nhr-3, rgs-6, seb-3, glt-4, Y54G2A.26, rga-6, tpa-1, nrsn-1, arcp-1, nep-11, F28C1.3, cca-1, K02A6.3, ZC581.9, cdka-1,
nep-21, unc-79, aexr-3, nlg-1, dyn-1, zfp-1, pde-4, che-12, dgk-1, gbb-1, inx-1, plc-1, dgk-5, clip-1, rpy-1, T12A7.2, saeg-1, gpa-3, kcc-2, jph-1, ndrr-2, lec-3, mgl-2, olrn-1, cah-6

Gene set: regulation of cell growth (GO:0001558)
